Organism: Rattus norvegicus
Source: miRDB v6.0
Method: targets predicted by MirTarget, scored from 50 to 100; a score above 80 is most likely real

Predicted targets, score 80 to 90 (16):
- Adamts4 (ADAM metallopeptidase with thrombospondin type 1 motif, 4)
- Apbb1 (amyloid beta precursor protein binding family B member 1)
- Atp12a (ATPase H+/K+ transporting non-gastric alpha2 subunit)
- Bhlha15 (basic helix-loop-helix family, member a15)
- Brsk1 (BR serine/threonine kinase 1)
- Chtf8 (chromosome transmission fidelity factor 8)
- Chuk (component of inhibitor of nuclear factor kappa B kinase complex)
- Cstf2t (cleavage stimulation factor subunit 2, tau variant)
- Kctd15 (potassium channel tetramerization domain containing 15)
- Lrrc41 (leucine rich repeat containing 41)
- Mapk8 (mitogen-activated protein kinase 8)
- Nyap1 (neuronal tyrosine-phosphorylated phosphoinositide-3-kinase adaptor 1)
- Pomt1 (protein-O-mannosyltransferase 1)
- Ppp2r1b (protein phosphatase 2 scaffold subunit A beta)
- Riok1 (RIO kinase 1)
- St3gal4 (ST3 beta-galactoside alpha-2,3-sialyltransferase 4)

Predicted targets, score 90 to 100 (4):
- Asic2 (acid sensing ion channel subunit 2)
- Scnn1g (sodium channel epithelial 1 subunit gamma)
- Sdc3 (syndecan 3)
- Smarce1 (SWI/SNF related BAF chromatin remodeling complex subunit E1)

microRNA: rno-miR-770-3p
